Organism: Homo sapiens
Source: Harmonizome
Protein domains predicted for gene products based on sequence similarity to known domain signatures

MAP3K10 (Mitogen-activated protein (MAP) kinase kinase kinase 10)
CABP2 (Calcium binding protein 2)
ASAH1 (Choloylglycine hydrolase/Peptidase C59 family)
RESP18 (Regulated endocrine-specific protein 18)
MAF1 (Repressor of RNA polymerase III transcription Maf1)
TM6SF1, TM6SF2, TMEM97 (Transmembrane protein 6/97)
MRPL14, RPL23 (Ribosomal protein L14 domain)
MRPS23 (Ribosomal protein S23/Rsm25, mitochondrial)
CNTFR, EBI3, IL11RA, IL12B, IL6R (Long hematopoietin receptor, soluble alpha chain, conserved site)
KRTCAP2 (Uncharacterised protein family KRTCAP2)
AGPS, D2HGDH, LDHD (FAD-linked oxidase-like, C-terminal)
FGF20 (Fibroblast growth factor 20)
OXCT1, OXCT2 (Coenzyme A transferase binding site)
HPS6 (BLOC-2 complex, Hps6 subunit)
ORC2 (Origin recognition complex, subunit 2)
SPMIP4 (Protein of unknown function DUF4555)
HSF1, HSF2, HSF4, HSF5, HSFX2, HSFY2 (Heat shock factor (HSF)-type, DNA-binding)
UFD1 (Ubiquitin fusion degradation protein UFD1)
MUS81, POLB (DNA polymerase beta, N-terminal domain)
ENY2 (Transcription factor, enhancer of yellow 2)
FAH (Fumarylacetoacetase, N-terminal)
AP3B1, AP3B2 (AP-3 complex subunit beta)
RPL23A (Ribosomal protein L23)
NPY, PPY, PYY (Pancreatic hormone-like, conserved site)
LARP6, LARP7, SSB (Lupus La protein)
LIG1, LIG3, LIG4 (DNA ligase, ATP-dependent, C-terminal)
KDM1A (Histone lysine-specific demethylase)
CD164, CD164L2, TMEM123 (CD164-related protein)
YLPM1 (YLP motif-containing protein 1)
PRPF8 (PRP8 domain IV core)

Collection: InterPro Predicted Protein Domain Annotations
